Organism: Homo sapiens
Source: Harmonizome dataset TargetScan Predicted Nonconserved microRNA Targets
Set type: microRNA
Association: target gene-microRNA associations predicted using nonconserved miRNA seed sequences
Measurement: association by computational motif search

Genes (483):
AUNIP, COX18, BRINP2, ZNF2, MSANTD4, NSD2, ZNF560, KLHL1, TMED5, SCCPDH, ZNF334, MRAP, KANSL1L, RBBP7, PEX5, IFIT1, VCF2, SPATA17, CAVIN4, SLC27A2, RNF32, NFX1, TEX38, TMEM51, CYBRD1,
BMP10, HYDIN, ZNF699, OR8J1, METTL15, CRYZ, ZBTB1, LILRB1, CHRNE, ARL6IP6, CALCA, IDO1, ENSA, HEBP1, SYPL1, CEP76, TCEAL4, NME1, NUDT16, SGPP1, CRLS1, TBC1D12, CAMK2D, MEX3B, SH3TC2,
STX12, MLANA, ZNF77, ZNF124, PLEKHA8, ZNF277, TRIP12, OTUD1, RNF14, PSG7, PSG4, CLMP, PIP4K2A, ENPP6, CAMSAP2, TCP1, CARNMT1, TNN, AMIGO2, KIF21B, PIERCE1, POF1B, MRE11, ASTN1, PABIR3,
FICD, ENOX2, METAP2, TMEM70, ZFP62, TSHZ1, RFC3, TCHHL1, ZNF114, CXCL11, MACC1, FAABTP, SMPD1, PRDM16, RBM27, LANCL3, LCMT2, ANGPTL7, ANKRD55, TPH2, INA, ZNF182, L1TD1, USP45, PTBP3,
TNFRSF10B, CEP70, PRKG1, SPRING1, FN1, MTNAP1, MIA3, ELOVL4, SEC24A, KIF13A, JKAMP, LEFTY2, PGM5, KIF26B, DARS2, PLD5, EHHADH, ZNF19, SARAF, GIN1, AFAP1L2, SEMA3A, ZNF80, KLF17, F5,
SPRTN, ENPP4, DHFR2, SP6, ALKBH4, ZNF229, EAF1, NFKBIZ, PTHLH, ELF2, STK32B, DSC1, ZNF30, IRF4, TMEM92, DDX18, THEMIS, KIFC2, TMPRSS11A, PLEKHF2, DDC, ZNF154, BCL2L13, PCDH7, TMT1A,
IGSF3, ATPSCKMT, PRICKLE1, ABCC12, TAF9B, SLC25A40, NANP, ZNF575, PHF6, NETO1, PSG8, SLC46A3, CLEC2D, NOTCH2, SOX30, VIT, NXN, MED4, RDH16, TMEM41B, EXOC4, BACE1, CEACAM1, RIDA, ZNF518B,
C16orf82, SNTB1, TEP1, GSPT1, GOT2, ZC3H7A, ALG10B, ANKRD46, RCAN1, COL4A5, DDX31, CHST9, RRP1B, CRTC3, ZNF607, ZNF136, SRSF11, ADAM18, TMEM207, RAPGEF4, SYT6, DENND2D, ZNF490, PSG1, CPD,
TGM5, ADGRL3, CAPN14, FAM156A, SYN3, FAM156B, CTCFL, RET, PTPRC, FOXJ3, FAM111A, ZP4, PARP16, ZFP28, CCT6A, DEFB118, RNF112, CXCL5, CCN2, IGF1, PLS3, SLC25A36, TOR1AIP2, ACAP2, CREB5,
COG2, RC3H1, F3, KIAA1671, ITM2B, POGLUT1, CPS1, CYP2C18, DRC9, ZNF140, BNC1, GPSM2, ZNF37A, YTHDC1, CHM, MRPS6, ATP8A1, DYNC1I2, LUC7L, ZNF816-ZNF321P, DDX42, SMC5, UBA2, ARK2N, SEC62,
IDS, FPGT, NUP133, ARL6IP1, ACSM6, COL6A6, LYZ, MYLK, TBCEL, ADGRF3, PTPN21, SCLY, MYOT, CCNH, HMGB2, ZNF619, LARP1B, MRPL19, RPL28, ATP11B, C2CD5, MOB1B, SLC35F6, FGB, JRKL,
LSM14A, DYNLT3, ERCC4, PCDHB7, AGBL3, PKHD1, SLC25A21, SNRNP48, IRF2BP2, PAQR9, CHAMP1, MATR3, SLC26A2, GABRA4, FABP2, SKA3, HEMK2, FAM228A, OTUD4, NT5E, SCN9A, ZNF559, MCPH1, CMBL, SLC31A1,
TIGIT, ZNF879, AARS1, CYP4V2, UTRN, VCF1, ERI1, ZNF12, MOCS2, TMEM215, LRATD2, MAGEC1, CFAP91, ALG13, LINC01465, MPPED2, FNIP2, ZBED10P, C8orf88, ALDH8A1, SRRM3, SSR3, IFT20, SAXO6, RNF185,
ELMO1, GABRB3, DLC1, SLC25A13, CERKL, MGAT4A, STAU2, NSD3, MBD1, VRTN, TINF2, LRP2, KLF13, KBTBD11, ZDHHC22, P2RY1, TXNRD1, ZNF420, ZNF572, PRKAR2B, CDON, TBC1D32, MYD88, ARHGAP28, TMEM109,
SCN4B, OR9Q1, MYO1H, CLCN5, KDM5A, CHRM5, RASL12, STARD4, NABP1, MED23, TXK, FRMPD4, MBOAT4, MAGEB18, GCA, CDHR3, BAALC, RCBTB1, CCDC190, MZT1, CCDC68, ZBTB41, TBL1X, PLXNA2, C10orf88,
MAF, AGO1, UACA, BLTP3B, CX3CL1, ZNF792, ZNF577, MTFMT, PPM1A, EFCC1, TGOLN2, AGL, TAPBP, CD300E, NCOA2, TNR, SESTD1, GPBP1, MYO3B, CDH13, SOAT1, ADARB1, RASAL2, TRDMT1, KPNA3,
OSBPL3, ZNF790, PANK3, MYO5C, NKIRAS1, GBP3, RMI2, ANO2, C20orf203, ZNF831, ZNF655, ACTN2, PALLD, GTF2F2, DNAJC6, PRDM1, CREG2, TRIM58, ATP6V1D, IKZF1, GRIK1, CACYBP, POLQ, RAB18, NES,
CFAP410, ZSCAN29, KSR2, DENND1B, C9orf57, BCL10, BRAP, PPM1N, CRISPLD1, SDAD1, PLEKHA1, SNRNP200, KLK15, DUSP16, LPAR1, SPON1, CASR, MEGF10, ZDHHC3, POU4F1, BLOC1S5, NEK2, CLPB, CADM2, PRKX,
RNF207, ZNF385B, PNLIPRP3, CRIPTO, B3GLCT, OR12D3, NOG, PRR23A, EIF2A, ERLEC1, PTEN, PLXNC1, SOCS2, RABEP1, THOC7, SCUBE3, YWHAQ, ZNF510, VHL, PRR9, ZSCAN5B, OLFM3, SYNC, EDEM1, IPPK,
DPP10, PDLIM5, PCP4, GOLGA6C, HTR5A, E2F7, A4GALT, CNOT7

Gene list: hsa-miR-3685
Link: http://www.targetscan.org/cgi-bin/targetscan/vert_70/targetscan.cgi?mirg=hsa-miR-3685
